GO term: NLRP1 inflammasome complex
Species: Homo sapiens
Database: Gene Ontology annotations
Description: An inflammasome complex that consists of two components, NLRP1 (NALP1) and caspase-1 or caspase-5. The exact mechanisms of NLRP1 activation remain obscure, but potassium ion efflux appears to be essential.
Identifier: GO:0072558
Synonyms: NALP1 inflammasome complex
Parent terms: is a canonical inflammasome complex
Aspect: cellular component
Evidence codes: IBA biological aspect of ancestor; IDA direct assay; IEA electronic annotation; IPI physical interaction; ISS sequence or structural similarity; TAS traceable author statement

Genes annotated directly (6):
- CASP1 (caspase 1): part of, IDA PMID:12191486; IPI PMID:17349957
- CASP12 (caspase 12 (gene/pseudogene)): part of, IBA
- CASP4 (caspase 4): part of, IBA
- PYCARD (PYD and CARD domain containing): part of, IDA PMID:12191486; IPI PMID:17349957; IEA
- NLRP1 (NLR family pyrin domain containing 1): part of, IDA PMID:12191486; IPI PMID:17349957; TAS PMID:20303873; IDA PMID:30291141; 4 more
- CASP5 (caspase 5): part of, IDA PMID:12191486; IBA
